WDR4
Homo sapiens, miEAA, miRTarBase mature

microRNAs (8):
hsa-let-7b-5p, hsa-let-7e-5p, hsa-miR-100-5p, hsa-miR-25-3p, hsa-miR-26b-5p, hsa-miR-484, hsa-miR-615-3p, hsa-miR-877-3p
